Organism: Homo sapiens
Source: Enrichr library lncHUB lncRNA Co-Expression
Set type: genes whose expression correlates most with the named gene across public RNA-seq samples
Resource: https://amp.pharm.mssm.edu/lnchub/

Genes (100):
- HPR (haptoglobin-related protein)
- LRG1 (leucine rich alpha-2-glycoprotein 1)
- MST1 (macrophage stimulating 1)
- ABCB4 (ATP binding cassette subfamily B member 4)
- GBP7 (guanylate binding protein 7)
- ADH4 (alcohol dehydrogenase 4 (class II), pi polypeptide)
- CPB2 (carboxypeptidase B2)
- ADH1A (alcohol dehydrogenase 1A (class I), alpha polypeptide)
- CFHR4 (complement factor H related 4)
- A1CF (APOBEC1 complementation factor)
- A1BG (alpha-1-B glycoprotein)
- ANG (angiogenin)
- ASGR2 (asialoglycoprotein receptor 2)
- PIPOX (pipecolic acid and sarcosine oxidase)
- CPN2 (carboxypeptidase N subunit 2)
- GLTPD2 (glycolipid transfer protein domain containing 2)
- IL27 (interleukin 27)
- SERPINF2 (serpin family F member 2)
- PON1 (paraoxonase 1)
- HAO1 (hydroxyacid oxidase 1)
- C9 (complement C9)
- ITIH3 (inter-alpha-trypsin inhibitor heavy chain 3)
- F12 (coagulation factor XII)
- PROZ (protein Z, vitamin K dependent plasma glycoprotein)
- MASP2 (MBL associated serine protease 2)
- ANGPTL3 (angiopoietin like 3)
- KLKB1 (kallikrein B1)
- MBL2 (mannose binding lectin 2)
- RGPD2 (RANBP2 like and GRIP domain containing 2)
- PLGLB2 (plasminogen like B2)
- THPO (thrombopoietin)
- ST20-MTHFS (ST20-MTHFS readthrough)
- MTHFS (methenyltetrahydrofolate synthetase)
- DHODH (dihydroorotate dehydrogenase (quinone))
- C8B (complement C8 beta chain)
- MAT1A (methionine adenosyltransferase 1A)
- PLGLB1 (plasminogen like B1)
- AMBP (alpha-1-microglobulin/bikunin precursor)
- PROC (protein C, inactivator of coagulation factors Va and VIIIa)
- VNN3P (vanin 3, pseudogene)
- ABCG8 (ATP binding cassette subfamily G member 8)
- TTPA (alpha tocopherol transfer protein)
- SERPINA10 (serpin family A member 10)
- FGL1 (fibrinogen like 1)
- TDO2 (tryptophan 2,3-dioxygenase)
- F11 (coagulation factor XI)
- CFHR1 (complement factor H related 1)
- RDH16 (retinol dehydrogenase 16)
- C4BPB (complement component 4 binding protein beta)
- C6 (complement C6)
- LEAP2 (liver enriched antimicrobial peptide 2)
- ORM1 (orosomucoid 1)
- C5 (complement C5)
- FGB (fibrinogen beta chain)
- ARG1 (arginase 1)
- LBP (lipopolysaccharide binding protein)
- HPX (hemopexin)
- APCS (amyloid P component, serum)
- ABCG5 (ATP binding cassette subfamily G member 5)
- CFHR3 (complement factor H related 3)
- ITIH1 (inter-alpha-trypsin inhibitor heavy chain 1)
- CA5A (carbonic anhydrase 5A)
- F2 (coagulation factor II, thrombin)
- C8G (complement C8 gamma chain)
- SAA4 (serum amyloid A4, constitutive)
- PLG (plasminogen)
- SAA2-SAA4 (SAA2-SAA4 readthrough)
- SLC38A4 (solute carrier family 38 member 4)
- AKR1D1 (aldo-keto reductase family 1 member D1)
- SLC22A25 (solute carrier family 22 member 25)
- SERPINA11 (serpin family A member 11)
- TFR2 (transferrin receptor 2)
- FTCD (formimidoyltransferase cyclodeaminase)
- F7 (coagulation factor VII)
- ACOT12 (acyl-CoA thioesterase 12)
- SLC13A5 (solute carrier family 13 member 5)
- SLC25A20 (solute carrier family 25 member 20)
- CREB3L3 (cAMP responsive element binding protein 3 like 3)
- SARDH (sarcosine dehydrogenase)
- FGA (fibrinogen alpha chain)
- SLC25A47 (solute carrier family 25 member 47)
- KDM8 (lysine demethylase 8 (putative))
- LPA (lipoprotein(a))
- F9 (coagulation factor IX)
- ITIH4 (inter-alpha-trypsin inhibitor heavy chain 4)
- AGXT (alanine--glyoxylate aminotransferase)
- F13B (coagulation factor XIII B chain)
- INHBC (inhibin subunit beta C)
- C17orf100 (chromosome 17 open reading frame 100)
- ORM2 (orosomucoid 2)
- GCKR (glucokinase regulator)
- C8A (complement C8 alpha chain)
- APOF (apolipoprotein F)
- ASGR1 (asialoglycoprotein receptor 1)
- GYS2 (glycogen synthase 2)
- HP (haptoglobin)
- GC (GC vitamin D binding protein)
- ALB (albumin)
- AKR1C4 (aldo-keto reductase family 1 member C4)
- CFHR2 (complement factor H related 2)

Set: LINC01370
